Organism: Candida albicans SC5314
Source: Gene Ontology annotations
Aspect: molecular function
Evidence codes: IBA biological aspect of ancestor

Genes annotated directly (2):
- CAALFM_C504550WA (uncharacterized protein): contributes to, IBA
- CAALFM_C702470CA (uncharacterized protein): contributes to, IBA

Genes annotated directly: enables, IBA (4):
TIM12, CAALFM_C504620CA, CAALFM_C701600WA, TIM10

GO term: membrane insertase activity
Binds transmembrane domain-containing proteins and mediates their integration into a membrane.
Identifier: GO:0032977
Parent terms: is a protein carrier activity
